mRNA pseudouridine synthesis (GO:1990481)
Mus musculus, miEAA, GO Annotations indirect mature

microRNAs (49):
- mmu-miR-466a-5p
- mmu-miR-709
- mmu-miR-1198-5p
- mmu-miR-302b-3p
- mmu-miR-294-3p
- mmu-miR-741-3p
- mmu-miR-5124a
- mmu-miR-1971
- mmu-miR-129-2-3p
- mmu-miR-3110-5p
- mmu-miR-1195
- mmu-miR-124-3p
- mmu-miR-291a-3p
- mmu-miR-1897-5p
- mmu-miR-129-1-3p
- mmu-miR-466p-5p
- mmu-miR-1199-5p
- mmu-miR-3087-3p
- mmu-miR-297a-5p
- mmu-miR-297c-5p
- mmu-miR-295-3p
- mmu-miR-466i-5p
- mmu-miR-105
- mmu-miR-466d-5p
- mmu-miR-199a-5p
- mmu-miR-378a-3p
- mmu-miR-3085-3p
- mmu-miR-511-3p
- mmu-miR-3089-5p
- mmu-miR-532-5p
- mmu-miR-876-5p
- mmu-miR-150-5p
- mmu-miR-1896
- mmu-miR-466k
- mmu-miR-511-5p
- mmu-miR-302a-3p
- mmu-miR-342-3p
- mmu-miR-5127
- mmu-miR-1981-5p
- mmu-miR-466l-5p
- mmu-miR-1187
- mmu-miR-466e-5p
- mmu-miR-302d-3p
- mmu-miR-434-3p
- mmu-miR-298-5p
- mmu-miR-297b-5p
- mmu-miR-3064-5p
- mmu-miR-5125
- mmu-miR-3470b
